Organism: Homo sapiens
Source: ChEA3, Enrichr query co-occurrence library
Content: the 300 genes that most often appear with the factor in gene lists submitted for enrichment analysis

Co-occurring genes (299):
EGR1, ZNF529, ZNF567, ZNF420, ZNF571, ZNF570, ZNF345, ZNF382, ZNF566, ZNF568, ZNF569, ZNF829, FEM1C, ZNF260, ZNF607, ZNF585A, ZNF43, COLEC11, ZNF527, ZNF790, ZNF850, ZNF528, ZNF320, ZFP30, ZNF585B,
ZFP14, ZNF256, MELTF, ZNF253, ZNF383, ZNF606, ZNF793, PDPK1, NCOA3, ZNF470, ZNF350, ZNF404, ZNF615, ZFP82, CXCL10, ZNF121, CREBRF, ZNF222, ZNF614, PCDHB16, OSER1, THBS1, ZNF91, ZNF649, ZNF573,
ZNF493, ZNF583, DLEC1, ABCB1, HOOK1, ZFP28, ZNF14, ZNF844, ZNF134, ZNF480, ZNF682, JUN, CADPS2, RNF141, ZNF140, ZNF83, ZNF329, ZNF681, ZNF708, PXDN, ZNF180, ZNF429, ZNF100, CCN2, PMAIP1,
ZNF141, ZNF613, BHLHE40, ADM, LCOR, ZNF776, ZNF85, GNPDA1, SERPINB8, CHD6, ZNF226, ZNF419, ZNF431, ATF3, FOSB, ZNF471, ZNF845, ZNF432, ZNF274, ZNF549, ZNF600, ZNF160, ZNF155, ARHGAP42, AURKB,
ZNF227, ZNF675, ZNF426, ZNF680, ZNF221, ZNF841, ZNF486, CTDSP2, HHAT, NEURL1, ZNF302, ZNF347, RGS2, POLR1B, FOS, ZNF84, ZNF107, ZFP69B, ZNF441, GDF15, SMIM29, ZNF10, ZNF93, ZNF595, ZNF468,
ZNF502, ZNF433, ZNF577, ZNF610, PTGS2, ZNF331, ZNF416, ZNF268, BIRC3, FADS1, ZNF551, FANCA, TXNIP, ZNF300, ZNF440, NR4A2, VSIG2, ZNF235, RORA, CITED2, DDIT4, DDIT3, PLK2, ZNF737, ZNF605,
ZNF616, ZNF626, ZNF550, CCN1, SLFN5, ZNF780B, FZD9, CREB5, ZNF701, ZNF267, ZNF28, HOOK2, ZNF678, ZNF75A, ZNF772, LRIG1, SGK3, AKT3, PIGU, ZNF506, ZNF540, ZNF136, ZNF117, SLC7A11, RNF125,
CYBRD1, KLF4, HDAC9, ARRDC3, IFIT1, ZNF543, ZNF283, ZNF181, ZNF765, SGK1, ZNF594, ZNF880, ZNF544, PPP1R15A, CISD2, ZNF525, ZNF559, DSEL, TOGARAM1, DUSP12, POLR2D, ZSCAN18, STC2, ZNF548, ZNF415,
ZNF749, ZNF611, DDR2, MDM4, HECA, GADD45A, ZNF304, ZNF530, ZNF814, ZNF875, NIBAN1, MAP4K5, ID3, KBTBD8, NR3C2, ZNF234, ZNF223, ZNF596, KLF12, ID1, NFAT5, RICTOR, CXCL8, ZNF264, LOXL2,
ZFP37, ASNS, POLR1G, LMO7, ZNF667, ZNF718, ZNF501, ZNF439, CDKN1A, BAZ2B, SRCAP, CBLB, ZNF354A, ZNF780A, ZNF557, ZNF417, GADD45B, DMTF1, SIRT1, ZNF442, ZNF808, ZNF836, ELK4, NRP1, NREP,
ZNF92, ZNF138, ZNF879, ZNF699, KLF7, CPA4, ZSCAN12, BRD2, ZNF669, ZNF578, ZNF248, STK17B, ZC3H6, IFI44, CPAMD8, PCDHGA5, HOOK3, TNFAIP3, MAST4, SSBP2, ZNF229, ZNF700, STAT4, ZNF292, PODXL,
ARRDC4, SPINT2, PKN1, TCP11L2, ZNF484, ZNF254, ZNF773, ZNF101, NABP1, BASP1, SENP7, IFIT3, ZNF665, ZNF146, NR3C1, SEMA3C, RBAK, BMAL1, CCDC138, SLC16A7, RHOB, ARID4A, PCDH9, RUNX1

Transcription factor: ZNF461 (zinc finger protein 461)
